# apolipoprotein binding

Organism: Gallus gallus
Source: Gene Ontology annotations
Aspect: molecular function
Evidence codes: IBA biological aspect of ancestor; IEA electronic annotation; IPI physical interaction

Binding to an apolipoprotein, the protein component of a lipoprotein complex.

Genes annotated directly (3):
- LIPC (lipase C, hepatic type): enables, IBA
- LPL (lipoprotein lipase): enables, IBA; IEA
- VLDLR (very low density lipoprotein receptor): enables, IPI with UniProtKB:Q6Q788 PMID:18635818; IBA

Genes annotated directly: enables, IEA (5):
ABCA1 HSPD1 LRP1 PCSK9 SCARB1

Further genes annotated to more specific terms (1):
LCAT

Identifier: GO:0034185
Parent terms: is a protein binding
Child terms with annotated genes: apolipoprotein A-I binding (4)
